silencing: increased (nicotinamide)
Saccharomyces cerevisiae S288C, Saccharomyces Genome Database phenotype annotations

Parent terms: is a silencing: increased

Genes whose perturbation gives this phenotype (1):
- PNC1 (nicotinamidase): overexpression, classical genetics, PNC1 overexpression increases telomeric and rDNA silencing inhibited as a result of treatment with n PMID:14729974
